Organism: Candida tropicalis MYA-3404
Source: Gene Ontology annotations
Aspect: biological process
Further genes annotated only to more specific terms: 775
Evidence codes: IEA electronic annotation

Genes annotated directly: acts upstream of or within, IEA (36):
CTRG_03040, ALG2, ABZ1, ADE8, ALO1, LCB2, ARO9, PCT1, CTRG_02647, CTRG_00441, ERG9, CTRG_00355, SPT14, AAT22, CTRG_01591, CTRG_01070, HEM1, CTRG_01044, AAT21, HIS5, FMT1, CTRG_04865, CTRG_03020, CTRG_05785, CTRG_02110,
CTRG_01368, ARO8, MUQ1, ARO4, PSA2, PAN6, ARO3, ALG11, AAT1, TRP2, GCD6

GO term: biosynthetic process
A cellular process consisting of the biochemical pathways by which a living organism synthesizes chemical substances. This typically represents the energy-requiring part of metabolism in which simpler substances are transformed into more complex ones.
Identifier: GO:0009058
Synonyms: anabolism; biosynthesis; synthesis
Parent terms: is a metabolic process
Child terms with annotated genes: urea cycle (1); lipid biosynthetic process (99); peptidyl-hypusine biosynthetic process (3); amino acid biosynthetic process (51); macromolecule biosynthetic process (511); nucleoside triphosphate biosynthetic process (20); amine biosynthetic process (4); carbohydrate biosynthetic process (46); tetrapyrrole biosynthetic process (12); nucleobase-containing compound biosynthetic process (265); modified amino acid biosynthetic process (21); indole-containing compound biosynthetic process (2); pteridine-containing compound biosynthetic process (8); flavin-containing compound biosynthetic process (7); peptide biosynthetic process (3); metabolic compound salvage (6); sulfur compound biosynthetic process (29); small molecule biosynthetic process (137); nucleobase biosynthetic process (11); aldehyde biosynthetic process (3); phytochrome chromophore biosynthetic process (1); purine-containing compound biosynthetic process (48); pyridine-containing compound biosynthetic process (13); pyrimidine-containing compound biosynthetic process (12); organophosphate biosynthetic process (112); hydrocarbon biosynthetic process (1); carbohydrate derivative biosynthetic process (107)
